Organism: Homo sapiens
Source: DoRothEA, low-confidence levels D and E
Confidence scale: A (highest, curated) to E (lowest, predicted from motifs or co-expression)

Confidence E, positive mode of regulation (168):
ABHD3, ABI1, ABL1, AJUBA, AKR1A1, ALDH3A2, ALG6, ALS2CL, ANAPC4, ANKMY2, AP4B1, ARFIP1, ARL6IP6, ARMC7, ASTE1, BCL10, BRI3BP, BROX, C12orf76, C1orf174, CASP2, CASP3, CASP6, CCDC125, CCDC6,
CD2AP, CDS1, CHKA, CMTR2, CNEP1R1, CNOT6, COQ4, COX19, CPTP, CRAMP1, CROT, CYB561D1, CYP2R1, DBR1, DENND10, DHRS1, DLG3, DOLPP1, DTX2, DTX4, DUSP18, EFNA4, EPS8L2, ERBB2, ERLIN1,
EXOC1, EXPH5, FAABTP, FASTKD3, FBXL6, FBXO46, FHDC1, FSAF1, GDPD3, GMNN, GOLPH3L, GPBP1L1, GPR157, GRTP1, HACD3, HARS2, HAUS3, HDAC1, HDHD3, INIP, INKA1, JKAMP, JRK, KMT5B, LRATD2,
MACIR, MAP3K9, MEAK7, MICU2, MIOS, MREG, MTERF1, OCIAD2, OCLN, P2RY1, PARP12, PGAP2, PGAP3, PGBD2, PHETA1, PLD1, POLDIP3, PRPSAP2, PRR14L, PSME3IP1, PTPN18, PWWP2B, RAD9A, RALGPS2, RCAN3,
RECQL5, REEP4, RETREG3, RMI1, RNPEP, RPP38, SFT2D1, SGPL1, SH2D4A, SIRT7, SKP2, SLC25A17, SLC35A1, SLC35B3, SLC41A1, SMPD3, SNX14, SNX15, SPAST, SRD5A1, SSH3, STXBP3, TAF5, TFB1M, THAP9,
TMEM170A, TMEM254, TMEM68, TMEM79, TMOD3, TOR2A, TPRN, TRIM13, TRIP4, TST, TTC13, TTC19, VPS4B, VSIG10, WDR5B, WIPF2, ZBTB5, ZCCHC8, ZDHHC6, ZKSCAN4, ZMYM1, ZNF101, ZNF180, ZNF182, ZNF184,
ZNF195, ZNF212, ZNF296, ZNF30, ZNF44, ZNF440, ZNF443, ZNF563, ZNF57, ZNF607, ZNF627, ZNF675, ZNF681, ZNF701, ZNF799, ZNF816, ZNF845, ZSCAN9

Transcription factor: ZNF823 (zinc finger protein 823)
